Organism: Caenorhabditis elegans
Source: WormBase anatomy annotations

Genes expressed here (14):
- unc-17 (Vesicular acetylcholine transporter unc-17): WBPaper00049020
- mpz-1 (PDZ domain-containing protein): WBPaper00028370
- C35E7.11 (Glutamic acid-rich protein-like): WBPaper00024994
- cho-1 (High-affinity choline transporter 1): WBPaper00049020
- lgc-56 (Ligand-Gated ion Channel;Ligand-gated ion channel 50): WBPaper00060815
- unc-42 (Homeobox protein unc-42): WBPaper00060123; WBPaper00061549
- lgc-54 (Ligand-Gated ion Channel): WBPaper00061787
- ser-1 (G-protein coupled receptors family 1 profile domain-containing protein): WBPaper00028370
- zag-1 (Zinc finger E-box-binding homeobox protein zag-1): WBPaper00055360
- unc-47 (Vesicular GABA transporter): WBPaper00050266
- sem-2 (Transcription factor sem-2): WBPaper00047042
- lin-41 (Protein lin-41): WBPaper00061922
- flp-32 (FMRF-Like Peptide): WBPaper00060815
- dop-6 (G-protein coupled receptors family 1 profile domain-containing protein): WBPaper00060815

Genes expressed here: WBPaper00060123 (16):
ceh-89, ceh-100, ceh-82, ceh-44, ceh-38, ceh-32, ceh-39, ceh-88, ceh-48, ceh-74, zfh-2, lim-4, ceh-21, ceh-58, ceh-41, ceh-30

Structure: RMHR
Ring motor neuron/interneuron
Identifier: WBbt:0005009
Parent terms: is a head neuron; is a RMH; part of ventral ganglion (ant)
